Organism: Homo sapiens
Source: Orphanet rare diseases and associated genes

Associated genes (2):
- FLNB (filamin B): disease-causing germline mutation(s) (loss of function), PMID:20301736
- MYH3 (myosin heavy chain 3): disease-causing germline mutation(s), PMID:27381093

Disease: Spondylocarpotarsal synostosis
A spondylodysplasic dysplasia clinically characterized by postnatal progressive vertebral fusions frequently manifesting as block vertebrae, contributing to an shortened trunk and hence disproportionate short stature, scoliosis, lordosis, carpal and tarsal synostosis and infrequently, club feet.
Identifier: ORPHA:3275
Parent terms: is a Spondylodysplastic dysplasia; is a Filamin-related bone disorder
